regulation of bone remodeling
Sus scrofa, Gene Ontology annotations

Any process that modulates the frequency, rate or extent of bone remodeling, the processes of bone formation and resorption that combine to maintain skeletal integrity.

Identifier: GO:0046850
Synonyms: regulation of bone remodelling
Parent terms: is a regulation of tissue remodeling
Regulates: regulates bone remodeling
Child terms with annotated genes: regulation of bone resorption (16); negative regulation of bone remodeling (7)
Aspect: biological process
Evidence codes: IBA biological aspect of ancestor; IEA electronic annotation; ISS sequence or structural similarity

Genes annotated directly (4):
- LEP (leptin): involved in, ISS; IEA
- LEPR (leptin receptor): involved in, IEA; ISS
- MDK (midkine): involved in, IEA
- SUCO (SUN domain containing ossification factor): involved in, IBA; IEA

Further genes annotated to more specific terms (18):
CARTPT, DCSTAMP, DUSP18, GPR137B, GREM1, INPP5D, ITGB1, MC4R, PDK4, PLEKHM1, RUFY4, S1PR1, SFRP1, SIGLEC15, SYK, TNFRSF11A, TNFSF11, UBASH3B
